# Chronic hemolytic anemia

Organism: Homo sapiens
Source: Enrichr library DisGeNET
Set type: genes associated with a disease
Resource: https://www.disgenet.org

Genes (14):
ABCG5, ABCG8, AK1, CGA, CUX1, G6PD, GPI, HBB, NPPA, PIGA, PKLR, TBX1, TPI1, UBL4A
